Organism: Gallus gallus
Source: Gene Ontology annotations
Aspect: biological process
Evidence codes: IEA electronic annotation

Genes annotated directly (1):
- NOS1 (nitric oxide synthase 1): involved in, IEA

GO term: negative regulation of serotonin uptake
Any process that stops, prevents, or reduces the frequency, rate or extent of the directed movement of serotonin into a cell.
Identifier: GO:0051612
Synonyms: down regulation of serotonin uptake; down-regulation of serotonin uptake; downregulation of serotonin uptake; negative regulation of 5-HT uptake; negative regulation of 5-hydroxytryptamine uptake; negative regulation of 5HT uptake
Parent terms: is a negative regulation of neurotransmitter uptake; is a regulation of serotonin uptake
Regulates: negatively regulates serotonin uptake
